Transcription factor: ZNF157 (zinc finger protein 157)
Species: Homo sapiens
Database: ChEA3 tissue library, hematopoietic
Content: genes co-expressed with the factor in samples of this tissue

Co-expressed genes (300):
AC110926.4, CRYBB2P1, RP11-358N4.6, FRMPD3, PRRT3, ATP8B3, RP11-58E21.1, TCF23, TRNT1, MOGAT3, NPFFR1, GGT6, DRAXIN, ZNF843, RP11-20P5.2, MAS1, RP11-11L12.2, NDUFA5P6, HAUS8P1, RP11-51E20.1, RP11-512N21.1, KRABD5, NEUROD4, PLPP2, SAMD5,
LGALS17A, MYH7B, KIR3DX1, SLC52A1, USHBP1, MANSC1, SLC16A10, MTND3P19, MYO15A, PDE4C, RP11-26H16.1, CHST6, CA6, HAP1, DENND2A, GSTT4, HAMP, KIF6, YWHAQP5, FRMD7, EML1, TAMM41, DACT3, TSPAN10, GLB1L3,
ZBTB8B, PGBD5, SLC29A4, SULT2A1, SLC28A2, SCRG1, SSTR2, U82670.9, RP11-480O10.2, INGX, TMEM130, RP11-820K3.3, C2orf92, RGS9, KSR2, RPS3AP5, MAPT, STRA6, RPL12P43, RP11-69L16.5, PLA2G4C, FBXO27, GTF2IRD2, ZNF774, AKR1D1,
HMGB1P39, RP11-355O1.7, SNTG1, CTC-559E9.2, AARD, AC008132.13, GTF2IRD1, FBXW10, SLC51A, MDS2, CHRNB4, ADAM29, OTUD7B, MOBP, CAMK2B, FITM2, AC009967.3, CA5A, RP13-130D24.1, VSTM4, NBPF25P, CTRC, RP5-961K14.2, ZNF382, P2RX5-TAX1BP3,
NRAP, PIGR, ARHGEF4, KCTD19, RND1, SHH, EDA, AS3MT, PKD1L2, RP1-34L19.1, RBMY1HP, CX3CL1, RP11-809N15.3, ZNF713, SYP, Z97634.3, TACC2, ONECUT3, CFAP74, KCNK3, CPT1C, MAST1, CCDC27, FRG2, ABCB5,
CCDC40, CIBAR1P2, FBXO48, C3orf70, DNAL1, ZIK1P1, AC090154.1, CYP3A43, TMC7, RBM22P2, DMC1, ZNF483, SH2D3A, ZNF835, HSPA2, ABCA8, AC006386.1, AC012005.1, GJC1, SCIN, EFCAB12, SREK1IP1, FUT2, RP11-345K9.3, DFFB,
BMPR1A, PTGIS, MOCS3, ZNF716, PRKN, SLC7A14, RIMS2, SLC1A6, ACOXL, ZNF969P, TSLIG3C, PRR27, LGI1, TFAP4, AC005042.1, AC006499.9, AC007322.5, AC008622.1, AC008641.1, AC011380.1, AC012363.1, AC016734.1, AC018902.1, AC022210.1, AC026449.1,
AC055866.1, AC069499.1, AC073130.2, AC091304.1, AC098784.1, AC104581.1, AC105009.1, AC126407.1, AL049872.1, AL138751.1, AL158839.1, AL356135.1, AP001888.1, CR759815.1, CR847794.1, CT476828.15, CT476828.7, CT476828.8, CTD-2031P19.4, GU182354.5, GU182358.3, HCG19P, IGHD1-1, IGHD1-14, IGHD1-20,
IGHD1-26, IGHD1-7, IGHD1OR15-1A, IGHD1OR15-1B, IGHD2-21, IGHD4-11, IGHD4-17, IGHD4-23, IGHD4-4, IGHD4OR15-4A, IGHD4OR15-4B, IGHD5-12, IGHD5-18, IGHD5-24, IGHD5-5, IGHD5OR15-5A, IGHD5OR15-5B, IGHD6-13, IGHD6-19, IGHD6-25, IGHD6-6, IGHD7-27, IGHV1OR16-2, IGHVIII-22-2, KRT18P53,
NMTRS-TGA3-1, RP1-66C13.2, RP11-145M9.2, RP11-157B13.10, RP11-23E10.5, RP11-324E6.8, RP11-395E19.5, RP11-432M8.4, RP11-435I10.6, RP11-467N20.8, RP11-552E4.4, RP6-166C19.17, RP6-166C19.18, RP6-166C19.20, RP6-166C19.23, RPL41P5, TRBD1, TRDD1, TRDD2, TRDD3, TSPY16P, USP9YP22, USP9YP24, WI2-1043J20.1, GS1-388B5.8,
IGHVII-62-1, RP11-529J17.5, RP11-17E15.1, RP11-627K11.5, AC087651.1, FXYD6P3, TSPY21P, RP11-483E23.12, RP11-536P16.11, CH17-184J24.5, AC087499.8, AC063956.1, AC063956.2, CTD-2057D4.2, RP11-507A3.1, CT47A6, RP13-177J6.1, RP13-177J6.2, TRAPPC2P9, RP11-105L10.1, RP5-1193P9.2, RP1-37N7.7, ELOCP13, CTD-2579N5.4, RP11-42I10.3,
TSPY18P, TSPY19P, RP11-485B17.12, KRTAP9-11P, CYP3A137P, CH17-223I5.7, TYRO3, GU182354.3, DUX4L12, AC006335.10, RP4-608O15.3, RP11-1236K1.11, RP11-790L1.3, AC010154.2, KRTAP5-14P, AL135842.1, PCDHGA8, RP11-492L8.1, CTB-147N14.7, AP000351.4, PRAMEF28P, RP6-166C19.12, RP6-166C19.13, RP6-166C19.15, RP6-166C19.16
